# regulation of protein phosphorylation (GO:0001932)

Organism: Caenorhabditis elegans
Source: WormEnrichr library GO Biological Process GeneRIF
Set type: genes linked to the term through PubMed papers that mention both

Genes (22):
amx-2, apa-2, atf-7, cebp-1, cep-1, clc-1, cul-2, daf-2, dop-3, eif-2A, eif-2beta, grk-2, lem-3, lgl-1, mbk-1, nca-2, ncap-1, nipi-3, skn-1, skr-1, ubxn-3, wdr-23
